Set: Tooth Abnormalities
Species: Homo sapiens
Database: Enrichr library DisGeNET
Set type: genes associated with a disease
Resource: https://www.disgenet.org

Genes (42):
RPS6KA3, FGFR2, PITX2, FLNA, TBX3, EDARADD, ANTXR2, ANKH, LRP4, RUNX2, PAX6, ADAMTS10, NECTIN1, NAA10, IKBKG, TMCO1, MSX1, KDF1, BCOR, HRAS, FAT4, CCBE1, WNT10A, SLC4A4, KRAS,
TP63, PORCN, EDAR, CA2, SH3BP2, CTSK, TRAF6, HOXD10, MAP3K7, SLC39A13, FBN1, EVC2, DHCR7, ADAMTS3, NRAS, GJA1, LONP1
